eukaryotic initiation factor 4G binding
Mus musculus, Gene Ontology annotations

Binding to eukaryotic initiation factor 4G, a polypeptide factor involved in the initiation of ribosome-mediated translation.

Identifier: GO:0031370
Synonyms: eIF4G binding
Parent terms: is a translation initiation factor binding
Aspect: molecular function
Evidence codes: IEA electronic annotation; ISO sequence orthology; ISS sequence or structural similarity

Genes annotated directly (1):
- Eif4e (eukaryotic translation initiation factor 4E): enables, ISS; ISO; IEA
